Organism: Homo sapiens
Source: GeneSigDB
Tissue: Lung not cancer
Study organism: Human
Platform: affy_HuGeneFL
Source paper: PMID 15284076, Table21

Genes (27):
ADAR, ATP2A2, C3, C5AR1, CALR, CTSL, DHPS, DPF2, GAPDH, GGCX, GPI, HYOU1, IL2RG, IRF9, LCP1, LSP1, MSN, PDIA6, PGD, PRDX4, RAB1A, SELENBP1, SIRPA, TPSAB1, UBE2D3,
UBE2I, VAV1

Signature: Lung_not_cancer_Golpon04_29genes
Table 2. Gene transcripts increased in abundance in emphysema and alpha1-antitrypsin deficiency?related emphysema
